Set: hsa-miR-4520a-5p
Species: Homo sapiens
Database: Harmonizome dataset TargetScan Predicted Conserved microRNA Targets
Link: http://www.targetscan.org/cgi-bin/targetscan/vert_70/targetscan.cgi?mirg=hsa-miR-4520a-5p
Set type: microRNA
Association: target gene-microRNA associations predicted using conserved miRNA seed sequences
Measurement: association by computational motif search

Genes (12):
SALL1, FIMP1, SMG5, ATP2B4, AHDC1, COXFA4L2, GRIN1, FBXW2, KCNQ4, STC2, NLGN4X, NEUROD2
